Organism: Homo sapiens
Source: Rat Genome Database disease ontology annotations
Evidence codes: IEP expression pattern; ISO sequence orthology

Genes annotated directly (5):
- TLR2 (toll like receptor 2): IEP PMID:22883581
- ALB (albumin): ISO PMID:1696441
- A2M (alpha-2-macroglobulin): ISO PMID:1696441
- TLR4 (toll like receptor 4): IEP PMID:22883581
- IFNG (interferon gamma): disease progression, IEP PMID:19640314

Disease: suppurative otitis media
A otitis media which involves inflammation of the middle ear with infected effusion containing pus.
Identifier: DOID:11506
Synonyms: otitis media with effusion - purulent; Purulent Otitis Media
Parent terms: is a otitis media; is a Suppuration
